# metanephric capsule specification (GO:0072267)

Organism: Homo sapiens
Source: miEAA, GO Annotations indirect mature

microRNAs (2):
hsa-miR-215-5p hsa-miR-30a-5p
